neomycin
Homo sapiens, Probes & Drugs

Targets (4):
- KDR (kinase insert domain receptor): biochemical pActivity 7.74
- LEF: biochemical pActivity 6.3
- PLCB1 (phospholipase C beta 1): biochemical pActivity 5.3
- PLCD4 (phospholipase C delta 4): biochemical pActivity 5.3
